ichthyosis vulgaris
Homo sapiens, GenCC gene-disease validity submissions

Identifier: MONDO:0024304

Genes (1):
- FLG (filaggrin): strong (semidominant, PanelApp Australia) PMID:16444271 PMID:19349982
